Organism: Homo sapiens
Source: Harmonizome dataset PFOCR Pathway Figure Associations 2024
Set type: pathway
Association: protein-pathway associations extracted from figures in published literature
Measurement: association by literature curation

Genes (8):
NLRP3 TRAF6 PTEN TLR4 ERN1 IRF5 IRAK1 MYD88

Gene set: PMC11361850__F3
Mechanism by which mesenchymal stem cells-derived exosomes (MSCs-Exos) regulate the immune response (Pathway Figure Optical Character Recognition, )
Study: PMC11361850
Link: https://pfocr.wikipathways.org/figures/PMC11361850__F3.html
